# hypophosphatemic nephrolithiasis/osteoporosis 2

Organism: Rattus norvegicus
Source: Rat Genome Database disease ontology annotations
Evidence codes: ISO sequence orthology

A hypophosphatemic nephrolithiasis/osteoporosis that has material basis in heterozygous mutation in the SLC9A3R1 gene on chromosome 17q25.1.

Genes annotated directly (1):
- Nherf1 (NHERF family PDZ scaffold protein 1): ISO from OMIM; ISO from ClinVar PMID:18784102

Identifier: DOID:0080078
Synonyms: NHERF1-RELATED CONDITION; NPHLOP2
Parent terms: is a autosomal dominant disease; is a hypophosphatemic nephrolithiasis/osteoporosis; is a renal tubular transport disease
